Organism: Canis lupus familiaris
Source: Gene Ontology annotations
Aspect: molecular function
Evidence codes: IBA biological aspect of ancestor; IEA electronic annotation; ISS sequence or structural similarity

Genes annotated directly (2):
- FGF19: enables, IEA; IBA
- FGF1: enables, IBA; IEA; ISS

Genes annotated directly: enables, IEA (6):
- FGF10
- FGF23
- FLRT1 (fibronectin leucine rich transmembrane protein 1)
- FLRT2 (fibronectin leucine rich transmembrane protein 2)
- FLRT3 (fibronectin leucine rich transmembrane protein 3)
- KLB (klotho beta)

Genes annotated directly: enables, IBA; IEA (4):
FRS2, FRS3, FGF5, KL

Genes annotated directly: enables, IBA (9):
FGF6, A0A8I3NHF3, FGF22, FGF21, FGF4, FGF20, FGF9, FGF3, FGF16

Further genes annotated to more specific terms (2):
- FGF17
- FGF8

GO term: fibroblast growth factor receptor binding
Binding to a fibroblast growth factor receptor (FGFR).
Identifier: GO:0005104
Synonyms: FGF receptor binding; FGFR binding
Parent terms: is a growth factor receptor binding
Child terms with annotated genes: type 1 fibroblast growth factor receptor binding (3); type 2 fibroblast growth factor receptor binding (3)
